# Thiopental

Organism: Homo sapiens
Source: Harmonizome dataset HMDB Metabolites of Enzymes
Set type: metabolite
Association: protein-metabolite associations by manual literature curation
Measurement: association by literature curation

A barbiturate, the structure of which is that of 2-thiobarbituric acid substituted at C-5 by ethyl and sec-pentyl groups. (Chemical Entities of Biological Interest Ontology, CHEBI_102166)

Genes (11):
- CYP2E1 (cytochrome P450 family 2 subfamily E member 1)
- CYP3A4 (cytochrome P450 family 3 subfamily A member 4)
- FAAH (fatty acid amide hydrolase)
- GABRA1 (gamma-aminobutyric acid type A receptor subunit alpha1)
- GABRA2 (gamma-aminobutyric acid type A receptor subunit alpha2)
- GABRA3 (gamma-aminobutyric acid type A receptor subunit alpha3)
- GABRA4 (gamma-aminobutyric acid type A receptor subunit alpha4)
- GABRA5 (gamma-aminobutyric acid type A receptor subunit alpha5)
- GABRA6 (gamma-aminobutyric acid type A receptor subunit alpha6)
- GRIA2 (glutamate ionotropic receptor AMPA type subunit 2)
- GRIK2 (glutamate ionotropic receptor kainate type subunit 2)

Link: http://www.hmdb.ca/metabolites/HMDB14737
